microRNA set: NONHSAG015229
Species: Homo sapiens
Database: miEAA, NPInter mature

microRNAs (40):
hsa-miR-370-3p, hsa-miR-520b-3p, hsa-miR-302d-3p, hsa-miR-372-3p, hsa-miR-1271-3p, hsa-miR-543, hsa-miR-106a-3p, hsa-miR-149-3p, hsa-miR-103a-2-5p, hsa-miR-520c-3p, hsa-miR-520f-3p, hsa-miR-186-3p, hsa-miR-519d-3p, hsa-miR-520a-5p, hsa-miR-129-5p, hsa-miR-1224-3p, hsa-miR-181b-3p, hsa-miR-96-5p, hsa-miR-331-3p, hsa-miR-142-3p, hsa-miR-520d-5p, hsa-miR-3064-3p, hsa-miR-1197, hsa-miR-520e-3p, hsa-miR-302a-3p,
hsa-miR-155-3p, hsa-miR-526b-3p, hsa-miR-410-3p, hsa-miR-6504-3p, hsa-miR-93-3p, hsa-miR-373-3p, hsa-miR-302e, hsa-miR-5590-3p, hsa-miR-409-5p, hsa-miR-302b-3p, hsa-miR-4262, hsa-miR-670-5p, hsa-miR-340-5p, hsa-miR-182-3p, hsa-miR-20b-3p
